Organism: Homo sapiens
Source: Harmonizome dataset ClinVar Gene-Phenotype Associations
Set type: phenotype
Association: gene-phenotype associations by crowd-sourced curation
Measurement: genetic association by literature curation

Genes (1):
SCN5A

Set: Dilated cardiomyopathy
An intrinsic cardiomyopathy that results in damage to the myocardium causing the heart to pump blood inefficiently.. A form of CARDIAC MUSCLE disease that is characterized by ventricular dilation, VENTRICULAR DYSFUNCTION, and HEART FAILURE. Risk factors include SMOKING; ALCOHOL DRINKING; HYPERTENSION; INFECTION; PREGNANCY; and mutations in the LMNA gene encoding LAMIN TYPE A, a NUCLEAR LAMINA protein.|decreased function of the heart associated with cardiac enlargement and congestive heart failure (Experimental Factor Ontology, EFO_0000407)
Link: http://www.ncbi.nlm.nih.gov/medgen/?term=CN001497
